Gene set: tonsil
Species: Homo sapiens
Database: Harmonizome dataset TISSUES Experimental Tissue Protein Expression Evidence Scores
Description: The human palatine tonsils and the nasopharyngeal tonsil are lymphoepithelial tissues located in strategic areas of the oropharynx and nasopharynx, although most commonly, the term tonsils refers to the palatine tonsils that can be seen in the back of the throat. (BRENDA Tissue and Enzyme Source Ontology, BTO_0001387)
Set type: tissue
Association: protein-tissue associations by integrating evidence from experimental studies
Measurement: association by data aggregation

Genes (233):
RPL7A, IGHG1, RPL3, HLA-DQA1, RPL9, RPS2, RPS3, RPS6, GAPDH, CD74, A2M, EEF1G, RPS3A, IGLC1, RACK1, RPL23A, ACTG1, CORO1A, EEF1A1, SPARCL1, RPS10, ACTB, RPL10A, RPL13A, RPS17,
LCP1, NPM1, TCL1A, NUCLEOLIN, RPL8, FUS, RPL4, CFL1, TOMM20, CD79A, RPL17, RPL13, RPL10, RPSA, TUBA1B, RPS8, RPL21, RPS9, SLC25A3, RFPL4A, CD300LF, RFTN1, HLA-DRB1, ENO1, PAX5,
RPLP2, LDHB, SRSF6, AKAP1, KSR1, TENT4A, ARHGDIB, RPL36A, PTTG1, EEF2, HEXIM1, CD6, ELF3, TRAP1, ENPP2, RPS15A, GCDH, IMPDH2, RAMAC, MYO5B, PDZD9, MCM5, RPL41, NUP210L, FNBP1,
RPLP0, TNFRSF13C, CD5, RPLP1, CD2, CHAMP1, LAT, RPS7, USP48, VASP, RPS4X, HSPA9, RPS27A, ARPC2, PPM1G, SERBP1, POLD1, RPS5, RPL28, FKBP8, C1GALT1, SCEL, TPT1, PDS5B, RHCG,
SLC2A3, GTF2I, RPL27, RPL24, STK24, LSP1, TMSB4XP8, CD79B, ARHGAP4, VIM, PTPRC, RPS18, RPS19, RPS15, RPS16, RPS11, HSP90AB1, RPS26P6, HNRNPA2B1, FAU, SF3A1, PLEKHA7, RPL19, RPL18, RPL11,
CDK9, MIR1244-1, HLA-DRA, RPS13, KRT4, OAZ1, DNMT1, ST6GAL1, HNRNPC, HNRNPM, HNRNPK, CKAP2, TMSB4X, RPS29, RPS28, RPS21, EEF1D, RPL6, KRT5, LMNA, FDCSP, H3-3A, B2M, ZC3H18, CSTA,
HDAC2, TUBB, NOP53, RPL5, RPS23, RPS25, CTSE, UBA52, LYPD3, CD247, SPRR3, GDI2, HLA-B, BACC1, RPL18A, RPL17P9, LPCAT1, NUDC, RPSA2, RPS24, RPS26, DSC2, KIAA0753, RPL37A, DENND1C,
DNPEP, UBTF, GOLGB1, HNRNPL, PPIA, CALM2, HLA-DPB1, DBNL, PTGS1, HLA-DPA1, SPN, MYL6, RPL37, RBFOX2, IGHA1, CD22, CD37, CD38, S100A9, S100A8, RPL27A, GIMAP4, ALYREF, SCAF8, PPP1R8,
RPL30, RPL32, RPL34, RPL39, MDM2, KIF23, CSTB, EEF1B2, PAFAH1B1, HLA-E, ERP29, LPXN, NAP1L1, TMSB10, KARS1, ARFGEF2, CMTM2, KRT13, ME2, UBB, UBC, RAB7A, IL33, PFN1, ANXA1,
RBM8A, EIF3H, HMGB1, BIN2, H3-4, PKM, DAZAP2, MRPS22
